regulation of cardiac muscle cell contraction
Canis lupus familiaris, Gene Ontology annotations

Any process that modulates the frequency, rate or extent of cardiac muscle cell contraction.

Identifier: GO:0086004
Parent terms: is a regulation of cardiac muscle contraction; is a regulation of actin filament-based movement
Regulates: regulates cardiac muscle cell contraction
Child terms with annotated genes: regulation of cardiac muscle cell action potential involved in regulation of contraction (3); regulation of atrial cardiac muscle cell action potential (2); regulation of ventricular cardiac muscle cell action potential (8); positive regulation of cardiac muscle cell contraction (1)
Aspect: biological process
Evidence codes: IEA electronic annotation

Genes annotated directly: involved in, IEA (4):
PLN, STC1, SRI, SCN5A

Further genes annotated to more specific terms (12):
- ADRB2 (adrenoceptor beta 2)
- CAV1 (caveolin 1)
- CAV3 (caveolin 3)
- CTNNA3 (catenin alpha 3)
- DLG1 (discs large MAGUK scaffold protein 1)
- DSC2 (desmocollin 2)
- DSG2 (desmoglein 2)
- DSP (desmoplakin)
- GJA5 (gap junction protein alpha 5)
- HCN4 (hyperpolarization activated cyclic nucleotide gated potassium channel 4)
- PKP2 (plakophilin 2)
- RYR2 (ryanodine receptor 2)
